PPP1R3D (Homo sapiens): relations recorded in curated interaction databases

PPP1R3D interacts with E2F1 (BIND) [PMID 12808131]; EPM2A (BioGRID) [PMID 23624058, 30041081]; FYN (IntAct) [PMID 17474147]; HNF4A (BIND) [PMID 14988562]; HSPD1 (BioGRID) [PMID 35831314]; LRPPRC (BioGRID) [PMID 35831314]; MAPT (IntAct) [PMID 35063084]; MAX (BIND) [PMID 12808131]; MYC (BIND) [PMID 12808131]; NAA10 (BioGRID) [PMID 33961781]; ONECUT1 (BIND) [PMID 14988562]; PPP1CA (IntAct/BioGRID) [PMID 22321011, 26186194, 27880917, 28330616, 28514442, 33961781]; PPP1CC (IntAct/BioGRID/HPRD) [PMID 9414128, 26186194, 28330616]; PPP1R3B (BioGRID) [PMID 33961781]; PPP1R3C (IntAct/BioGRID) [PMID 26186194, 28514442, 33961781]; PRKAB2 (BioGRID) [PMID 31900314]; PYGB (BioGRID) [PMID 33961781]; SFN (IntAct/BioGRID) [PMID 15778465]; SMC2 (BioGRID) [PMID 35831314]; STBD1 (IntAct/BioGRID) [PMID 26186194, 28514442, 33961781]; TAF1 (BIND) [PMID 12808131]; XPO1 (BioGRID) [PMID 26673895]; YWHAB (IntAct/BioGRID) [PMID 28514442, 33961781]; YWHAE (BioGRID) [PMID 35271311]; YWHAG (IntAct/BioGRID) [PMID 17353931, 28514442, 33961781].
PPP1R3D interacts with YWHAH (IntAct/BioGRID) [PMID 28514442, 33961781]; YWHAQ (IntAct/BioGRID) [PMID 28514442, 33961781]; YWHAZ (IntAct/BioGRID) [PMID 17353931, 32296183].